Acetyl-CoA
Homo sapiens, Harmonizome dataset HMDB Metabolites of Enzymes

An acyl-CoA having acetyl as its S-acetyl component. (Chemical Entities of Biological Interest Ontology, CHEBI_15351)

Link: http://www.hmdb.ca/metabolites/HMDB01206
Set type: metabolite
Association: protein-metabolite associations by manual literature curation
Measurement: association by literature curation

Genes (164):
KAT8, GPAT3, ACAT2, MECR, NAA11, ACOT1, ACLY, CHAT, ACACB, DGAT2, HMGCS1, DBT, ACAA2, FABP2, ACBD6, AASDH, ACAD10, ACSF3, ALAS1, ACOT4, ECI2, SLC33A1, NUDT7, HMGCL, BCKDHB,
HAT1, HADHA, NCOA1, DGAT1, LPCAT3, BAAT, PECR, PDHB, ACAD8, ALDH6A1, ACADL, AGPAT1, ACADSB, AWAT2, LPCAT2, ACOT8, FAR2, ACOX2, GLYAT, AGPAT5, ACADM, NAT2, DBI, MOGAT2, NAT1,
KAT6B, GLYATL2, ACBD3, ACSL1, ACAA1, DGAT2L6, SLC27A3, IVD, ACSL6, GTF3C4, AGPAT3, NAA10, ACSL4, ACSS2, LCLAT1, PDHA1, SLC27A4, CDY1, ACSF2, NAA20, HMGCLL1, PPARG, ELP3, ACOXL, SLC27A1,
ACSS3, AANAT, ACOT12, ACOT2, SCD, ACSM5, OXSM, MLYCD, GPAT4, ACADS, CRAT, ACAT1, NAGS, GNPAT, KAT5, ACSL3, ACSM1, ACBD4, DLAT, ACSL5, EP300, CREBBP, FAR1, ACSM4, AGPAT2,
NAA30, TRMO, GLYATL1, KAT2B, SOAT2, ACACA, ACSM3, HMGCS2, CDY2A, KAT6A, SAT2, GPAM, FABP3, NAA60, PC, ACSM2B, FASN, LPCAT1, SLC27A5, ASPNAT, AGPAT4, CLOCK, PPARD, ACADVL, ACAD11,
LIPC, PDHA2, GPAT2, HGSNAT, LPCAT4, SOAT1, ACSBG2, PPARA, CDYL, ACOX1, KAT7, ATAT1, ACAD9, NCOA3, GCAT, SLC27A2, GNPNAT1, ACOT9, MOGAT1, AWAT1, BRD1, CS, DLD, ACSBG1, HADHB,
ACOX3, BCKDHA, ACOT11, ACOT7, ACBD7, GCDH, ACBD5, SAT1, KAT2A, ACSM6, MOGAT3, ACSS1, ACSM2A, OGA
